Organism: Homo sapiens
Source: ChEA3 tissue library, heart
Content: genes co-expressed with the factor in samples of this tissue

Co-expressed genes (300):
TMEM40, EHD4, PTGDR, TSPAN32, CTSS, CYBB, SLC35A2, ZCCHC2, MANF, CABP4, SH3TC2, DNM3, GRK6, ADCY9, RBPMS2, ARHGAP18, IFRD1, H2AC12, ITPKB, TTC7B, ZZZ3, TUBB1, SHOC2, ACSL3, PGD,
VMP1, CERK, ZNF75A, NRGN, ABCC3, WDR13, KLF9, RP11-248E9.7, TREML1, ACTG1P12, AL353662.1, TPT1P9, CCDC87, CTD-2521M24.4, CTC-281F24.3, RHCE, LAT, PPIL6, TMSB4XP4, IFIT1, POLR3G, WHAMMP3, STK10, AZIN1, SLC24A3,
GIN1, JSRP1, ZNF789, CXCR2P1, GAPDHP67, RP11-278L15.6, ENKUR, SHLD2P2, PARPBP, RP11-209M4.1, STON2, BTK, RPS7P1, CLEC4E, ZNF257, FAAP24, ANKFN1, LIMS3, LMTK1, DACT3, ADAP1, FBXO41, CYP4F3, RP11-307A17.2, FAM117B,
TSPAN33, TXNL4B, WDR24, MPPE1, ITPKC, SEPTIN7P2, SLC10A3, P2RX1, BICC1, EVA1C, DCDC2, PDE11A, MTPN, F13A1, C3orf62, CWF19L1, MICALL2, ELK1, PPHLN1, R3HCC1L, SRP19, GTF2H2C, GNAO1, UPF3B, STIM1,
MACIR, FAR2P2, D2HGDH, KCTD21, GCA, CFAP69, FYB1, TOM1L1, MMRN1, H2AC6, RHPN2, MCTP1, EP300, ATAD5, ZC3HAV1, TNFRSF1B, FARSB, BMI1, PEX6, AXIN1, PHF8, ZNF142, RBM20, AP1M1, AMT,
CCNL1, ZC3H4, ZNF383, EYA3, ZNF382, GTF2A2, MAD2L1, REPS2, MALSU1, CIRBP, NPM1P14, LIMS1, CAVIN2, RNF169, SLC35B1, VKORC1L1, ACYP2, CAMTA2, CERT1, TUT7, STMP1, DAAM2, TNFAIP2, FGFR1OP2, VMA12,
PAQR5, DNAJB14, ATP5MC3, RBM10, UBE2W, TRMT44, TMEM209, NHSL3, PRKAR2B, ZNF877P, TRAJ4, FBRS, TRGJP2, TRAJ13, AC005741.2, RP5-837O21.2, CCR12P, SCGB1C1, HAUS6P2, KIR2DL5A, RP11-555K2.1, RP11-268G12.2, RP11-60C6.6, RP11-45J1.1, PDLIM1P3,
CTD-2144E22.11, RP11-428G5.6, RP11-435I10.6, RP4-593A12.1, AC140725.8, MTND1P4, RP11-72M10.5, RPL17P46, RP11-44F14.4, RP6-166C19.14, CTD-2027G2.1, OR5AN1, AC063979.1, LL22NC03-88E1.18, RP1-140K8.3, RP11-234P3.4, RP11-212D3.2, TRGJP1, IQCF6, HSFY4P, KRTAP6-3, COX5BP8, RP11-1008M1.1, LDHBP3, RP11-226F19.1,
AC009947.2, RP11-216P16.7, TRAJ47, AC007322.7, MAGEB6B, RPEP2, RP11-383B24.3, RP11-132E11.4, RP11-463J7.3, XKRYP7, IGHV3OR16-12, MTCYBP29, RP11-81H14.4, CNOT4P1, RP11-68I18.2, AP000567.27, GU182352.4, IGKV1OR2-3, RP4-639J15.2, RPS2P25, LL0YNC03-29C1.1, TUBBP11, LA16C-4G1.4, RP11-79M21.3, MED15P3,
ANP32BP2, TRAJ41, CTD-2117L12.3, C1DP3, VENTXP5, OR4X2, RP11-449D8.3, AL022344.2, CTD-3093B17.2, POLR3KP2, LARP7P1, NENFP3, RP11-429G17.2, RP11-657G5.2, ZNF519P2, RP11-88H1.1, TRAJ43, RP13-278H16.2, TRAJ35, MTCO2P21, CTD-3073N11.5, HSFY7P, HSFY8P, OR2AQ1P, OR4D2,
TRAJ11, MTND3P3, RP11-793H4.1, HSFY5P, RP11-427G18.1, AL050303.12, RP11-232D9.1, IGLVV-66, AC009892.5, TRBV6-8, DEFB119, TRAJ50, YPEL5P3, MTATP6P7, TRAJ2, RP11-341G2.3, MGAT2P1, RP1-207H1.2, RP11-294J22.5, RP11-758I14.2, RPL7AP13, OR4A19P, ZNF92P2, RARRES2P6, SLC2A13P1,
RP11-356M17.1, RP3-344J20.3, AC005777.3, CTD-2197M16.1, RP11-350G8.4, SOCS5P1, TRGV11, TRAJ25, OR5AC1, PSMB7P1, DEFB108C, USP17L12, RP11-393K12.4, TSPY11P, XXBAC-BPG299F13.15, CH17-219N22.1, FAM27E4, OR2G6, RARRES2P10, RP11-1081L13.5, RP11-361F19.1, RP11-598D12.1, RP11-726G23.10, RP11-548K12.9, MTND4LP10

Transcription factor: ZBTB4 (zinc finger and BTB domain containing 4)
